# biliary tract benign neoplasm

Organism: Drosophila melanogaster
Source: Alliance of Genome Resources disease annotations
Evidence codes: IEA electronic annotation

A hepatobiliary benign neoplasm located in the biliary tract.

Associated genes (13):
- Ctps (CTP synthase): marker via orthology, IEA based on CTPS1 (Hsa)
- RunxB (Runt related B): implicated via orthology, IEA based on RUNX3 (Hsa)
- sn (singed): marker via orthology, IEA based on FSCN1 (Hsa)
- run (runt): implicated via orthology, IEA based on RUNX3 (Hsa)
- RunxA (Runt related A): implicated via orthology, IEA based on RUNX3 (Hsa)
- Hml (Hemolectin): marker via orthology, IEA based on MUC5AC (Hsa)
- CG31115 (uncharacterized protein): implicated via orthology, IEA based on MTAP (Hsa)
- Mtap (Methylthioadenosine phosphorylase): implicated via orthology, IEA based on MTAP (Hsa)
- Asph (Aspartyl beta-hydroxylase): marker via orthology, IEA based on ASPH (Hsa)
- Fas2 (Fasciclin 2): implicated via orthology, IEA based on NCAM1 (Hsa) | marker via orthology, IEA based on NCAM1 (Hsa)
- agt (O-6-alkylguanine-DNA alkyltransferase): marker via orthology, IEA based on MGMT (Hsa)
- Muc12Ea (Mucin 12Ea): implicated via orthology, IEA based on MUC1 (Hsa)
- Muc11A (Mucin 11A): implicated via orthology, IEA based on MUC1 (Hsa)

Further genes annotated to more specific terms (59):
Apc CG30016 D JhI-21 Atg6 Med Atg101 Ndae1 LRP1 Ctf4 Hsp83 Pp2B-14D Cyt-c-p CG8299 CG7560 osa Cyt-c-d Osbp HDAC6 CG31954 Wnt4 Ogg1 Ugt49B2 polybromo MRP
mnd E(z) Ugt302K1 Lpt CanA-14F caly Sox15 Octbeta2R Rac2 Tsp Ugt35C1 Nos FoxP Try29F lz AnxB10 Raf pyd Cyp1 RASSF8 CG17239 Pvr N Ser12 Octbeta3R
pnr Pten Galphas CG7768 Idh Rac1 Apc2 emb Ras85D

Identifier: DOID:0050625
Synonyms: biliary tract neoplasms; extrahepatic bile duct neoplasm; neoplasm of extrahepatic bile ducts; tumor of the extrahepatic bile duct
Parent terms: is a hepatobiliary benign neoplasm; is a biliary tract disease
Child terms with annotated genes: common bile duct neoplasm (6); Bile Duct Neoplasms (71)
